Organism: Caenorhabditis elegans
Source: WormBase phenotype annotations

Genes whose perturbation gives this phenotype (3):
- che-16: (allele) WB:WBVar01473709
- che-1 (C2H2-type domain-containing protein;Transcription factor che-1): (allele) WB:WBVar00095112
- odr-1 (guanylate cyclase): (allele) WBPaper00001786

Phenotype: cAMP chemotaxis defective
Failure to execute the characteristic response to cAMP as defined by control animals. In C. elegans, cAMP is typically an attractant.
Identifier: WBPhenotype:0000264
Parent terms: is a aqueous positive chemotaxis defective; is a cAMP chemotaxis variant
